Organism: Homo sapiens
Source: miEAA, miRTarBase mature

microRNAs (78):
- hsa-miR-4430
- hsa-miR-4778-5p
- hsa-miR-4691-5p
- hsa-miR-6884-5p
- hsa-miR-4311
- hsa-miR-214-3p
- hsa-miR-1225-3p
- hsa-miR-1226-3p
- hsa-miR-1911-5p
- hsa-miR-1247-3p
- hsa-miR-195-5p
- hsa-miR-6875-3p
- hsa-miR-542-3p
- hsa-miR-4677-3p
- hsa-miR-548o-3p
- hsa-miR-6862-3p
- hsa-miR-6792-3p
- hsa-miR-16-5p
- hsa-miR-484
- hsa-miR-2113
- hsa-miR-1229-3p
- hsa-miR-3622b-3p
- hsa-miR-10a-5p
- hsa-miR-3652
- hsa-miR-335-5p
- hsa-miR-4716-5p
- hsa-miR-26a-2-3p
- hsa-miR-3662
- hsa-miR-93-5p
- hsa-miR-30c-5p
- hsa-miR-150-5p
- hsa-miR-1248
- hsa-miR-122-5p
- hsa-miR-135b-5p
- hsa-miR-485-5p
- hsa-miR-26a-1-3p
- hsa-miR-1233-3p
- hsa-miR-3622a-3p
- hsa-miR-504-3p
- hsa-miR-6792-5p
- hsa-miR-101-3p
- hsa-miR-5581-5p
- hsa-miR-6784-3p
- hsa-miR-425-5p
- hsa-miR-4490
- hsa-miR-497-5p
- hsa-miR-34a-5p
- hsa-miR-1252-3p
- hsa-let-7b-5p
- hsa-miR-6511b-3p
- hsa-miR-6511a-3p
- hsa-miR-636
- hsa-miR-552-3p
- hsa-miR-3135b
- hsa-miR-494-3p
- hsa-miR-708-5p
- hsa-miR-646
- hsa-miR-3613-3p
- hsa-miR-4297
- hsa-miR-2053
- hsa-miR-936
- hsa-miR-149-5p
- hsa-miR-135a-5p
- hsa-miR-6749-3p
- hsa-miR-6890-3p
- hsa-miR-203a-3p
- hsa-miR-1323
- hsa-miR-4778-3p
- hsa-miR-3943
- hsa-miR-3119
- hsa-miR-218-5p
- hsa-miR-3940-3p
- hsa-miR-6765-3p
- hsa-miR-4679
- hsa-miR-4703-3p
- hsa-miR-4797-5p
- hsa-miR-4469
- hsa-miR-1301-3p

microRNA set: BIRC5
